Organism: Macaca mulatta
Source: Gene Ontology annotations
Aspect: biological process
Evidence codes: IEA electronic annotation

Genes annotated directly (1):
- EARS2 (glutamyl-tRNA synthetase 2, mitochondrial): involved in, IEA

Further genes annotated to more specific terms (3):
- AARS2 (alanyl-tRNA synthetase 2, mitochondrial)
- DARS2 (aspartyl-tRNA synthetase 2, mitochondrial)
- YARS2 (tyrosyl-tRNA synthetase 2)

GO term: tRNA aminoacylation for mitochondrial protein translation
The synthesis of aminoacyl tRNA by the formation of an ester bond between the 3'-hydroxyl group of the most 3' adenosine of the tRNA, to be used in ribosome-mediated polypeptide synthesis in a mitochondrion.
Identifier: GO:0070127
Parent terms: is a mitochondrial RNA metabolic process; is a tRNA aminoacylation for protein translation; part of mitochondrial translation
Child terms with annotated genes: mitochondrial alanyl-tRNA aminoacylation (1); mitochondrial asparaginyl-tRNA aminoacylation (1); mitochondrial tyrosyl-tRNA aminoacylation (1)
